Organism: Danio rerio
Source: Alliance of Genome Resources disease annotations
Evidence codes: IEA electronic annotation

Associated genes (2):
- csf3a (colony stimulating factor 3 (granulocyte) a): implicated via orthology, IEA based on CSF3 (Hsa)
- csf3b (colony stimulating factor 3 (granulocyte) b): implicated via orthology, IEA based on CSF3 (Hsa)

Disease: allergic cutaneous vasculitis
A hypersensitivity vasculitis that results in inflammation of small blood vessels, characterized clinically by palpable purpura, which is a slightly elevated purpuric rash over one or more areas of the skin.
Identifier: DOID:11450
Synonyms: allergic cutaneous angiitides; Allergic Cutaneous Angiitis; allergic cutaneous vasculitides; autoimmune hypersensitivity angiitis; Cutaneous Leukocytoclastic Angiitides; Cutaneous Leukocytoclastic Angiitis
Parent terms: is a skin disease; is a hypersensitivity vasculitis
